Organism: Homo sapiens
Source: CellMarker 2.0
Tissue: Lung
Condition: normal

Marker genes (6):
- EGFR (epidermal growth factor receptor): experiment (PMID 32973742)
- TP63 (tumor protein p63): experiment (PMID 32973742)
- STAT6 (signal transducer and activator of transcription 6): experiment (PMID 32973742)
- H3K18ac: experiment (PMID 32973742)
- V1N1: experiment (PMID 32973742)
- H3K9me3: experiment (PMID 32973742)

Cell type: T helper(Th) cell, Lung
Papers: Epigenetic Regulation of Airway Epithelium Immune Functions in Asthma. Frontiers in immunology 2020 (PMID 32973742)
